Organism: Mus musculus
Source: miEAA, miRWalk GO mature

microRNAs (19):
- mmu-miR-30a-5p
- mmu-miR-149-5p
- mmu-miR-181a-5p
- mmu-miR-34a-5p
- mmu-miR-92a-3p
- mmu-miR-19b-3p
- mmu-miR-26a-5p
- mmu-miR-190a-5p
- mmu-miR-425-5p
- mmu-miR-362-5p
- mmu-miR-297a-5p
- mmu-miR-34b-5p
- mmu-miR-203-3p
- mmu-miR-758-3p
- mmu-miR-31-5p
- mmu-miR-146a-5p
- mmu-miR-9-5p
- mmu-miR-223-3p
- mmu-miR-301b-3p

microRNA set: GO0008544 epidermis development
